# ZNF487 (zinc finger protein 487)

Organism: Homo sapiens
Source: ChEA3 tissue library, retina
Content: genes co-expressed with the factor in samples of this tissue

Co-expressed genes (300):
AK9, METTL6, TTC41P, PRDM5, RNF115, MCF2L2, PCBD2, AFG1L, EFCAB6, NEK10, CCDC148, WDR31, FGGY, NEGR1, GTF2IP12, FXYD2, CCDC66, ZBTB3, ATE1, CCDC62, RP11-111M22.2, SMIM8, DNAI4, LRRTM4, CFAP70,
TCTN2, RP11-515E23.1, SLC5A9, CCDC171, CCDC180, STK3, FAM151B, CCDC91, UNC80, ART4, DNAL1, OR10AD1, NPHP1, DGKB, SLC35F4, GRM7, RP11-680E19.1, CDKL3, RP11-203I2.2, DNAAF4, PKD1L1, METTL25, AP4S1, SPEF2, KIAA0825,
RP11-497H16.7, LILRA2, LRIG2, PPIL6, STK33, WDR97, LYRM7, SLC25A16, AMN1, MTCYBP14, PPM1K, ZNF37A, CATSPERE, POFUT3, CLEC3A, EIF4E, CFAP221, FUT3, METTL15, GAPT, ZBP1, NME9, LRTOMT, USP17L7, USP37,
SAMD3, TMEM67, CEP43, TTC39B, KRT18P59, RP11-93M12.1, TCEANC, TEX9, VPS13B, ACSM6, MRRF, LRP2BP, CALB1, TBC1D32, CDKL5, TMEM266, CCDC175, NEK5, CAPS2, OR8S1, BBS5, ZMYM6, DNAAF1, TACR2, RP11-480I12.9,
PRORY, RGPD6, MTO1, TMPRSS12, TBC1D31, GABPB2, SIDT1, ALG10B, ZNF658, BCL2L14, ANKRD18DP, KHDRBS2, ARHGAP26, CSPP1, KLRG1, SLC7A14, VTCN1, LRRC57, RP11-157L3.11, CYP17A1, MTPAP, HYDIN, DNAH12, ZNF346, C12orf56,
RP11-597G23.1, LRRC63, FAM228B, ZBTB16, FAM194C, BSND, ZNF859P, WDR89, GLYATL1P1, AKR7L, LY9, RP5-994D16.11, GABRB2, CDC20B, ZNF620, ETFBKMT, RANBP17, ACYP2, SLC11A2, COG6, SPAAR, AC138517.6, LINC01347, CD300E, CHMP1B2P,
KIF27, KCNA7, CLNK, DPY19L2P2, FER, RSPH10B2, LGALS17A, CATSPERG, CCDC146, CACNB4, METTL21EP, GNL2P1, RP11-274B21.1, SLC3A1, RSU1P2, DNAH6, XKR9, CLLU1, NLRC3, CSMD1, INTU, SDCCAG8, DNAH2, HACE1, AL365202.1,
CYP3A5, ABCC13, FBXL2, MATN1, ZBTB43, BDH1, SHPRH, TSEN2, REDIC1, HYAL4, HINFP, OR4C4P, RP11-346I3.2, RPS6KA5, TRIM64B, PKHD1, BP-21201H5.1, DDX60L, PLEKHA5, RP11-484L7.2, SH2D6, TIGIT, HMGB1P4, ARMC3, GOLGA6L6,
WDPCP, SSX5, PXYLP1, RAET1M, UBXN2A, RP11-231P20.2, AL691477.1, ABHD12B, UQCRHL, SPATA7, RP11-481L19.3, USP17L11, DMAC2L, F2RL3, USP33, GPR141, SIGLEC8, ADAM3A, DNAI7, SCRG1, TMPRSS2, SNTG2, ZNF470, GTF2IRD2, VWA5B1,
LILRA5, RP11-453N18.1, MSANTD1, SLC22A25, RP11-809N15.3, ANKRD18A, CFAP74, C12orf76, IGFL2, INSL6, LRRIQ1, CFAP91, YAF2, ZNF441, SNX20, RP11-147B8.4, RNFT2, TMC1, ANKS1B, KCNC4, IZUMO1, PLEKHA3, AMD1P4, CFAP69, RASEF,
KPNA5, BCO2, FANK1, ADGRG4, AGBL4, RIC3, OR5E1P, PTAFR, AC104304.4, CD47, ZSCAN5A, TMEM116, SEC14L6, FNTA, AC007040.11, ANKRD36BP2, MYOM3, WFDC8, ABC7-42418200C9.1, REG4, NUBPL, SPATA6, RP13-726E6.2, OR2H2, ADAM32,
SUCLG2P4, RP11-368M16.6, NAPG, CD1C, ZNF595, CLCN3P1, NME7, KIR3DL2, TBCK, DNAH10, ZNF445, CATSPER2, NR4A2, ODF2L, HTR3B, SCD5, RSPH10B, AIRE, RASGRP4, CTBP2P1, SDR9C7, L2HGDH, SEPTIN7P2, CAPN8, HNRNPA1P76
